# SMARCC1

Organism: Homo sapiens
Source: miEAA, NPInter mature

microRNAs (38):
- hsa-miR-516a-3p
- hsa-miR-33b-3p
- hsa-miR-520a-3p
- hsa-miR-34b-3p
- hsa-miR-105-3p
- hsa-miR-580-3p
- hsa-miR-577
- hsa-miR-4287
- hsa-miR-3200-3p
- hsa-miR-194-5p
- hsa-miR-33a-3p
- hsa-miR-589-3p
- hsa-miR-335-3p
- hsa-miR-573
- hsa-miR-651-5p
- hsa-miR-23b-3p
- hsa-miR-338-3p
- hsa-miR-1179
- hsa-miR-302b-3p
- hsa-miR-644a
- hsa-miR-193a-3p
- hsa-miR-302d-3p
- hsa-miR-147a
- hsa-miR-516b-3p
- hsa-miR-218-1-3p
- hsa-miR-198
- hsa-miR-371a-3p
- hsa-miR-505-3p
- hsa-miR-150-3p
- hsa-miR-202-3p
- hsa-miR-586
- hsa-miR-525-3p
- hsa-miR-770-5p
- hsa-miR-590-3p
- hsa-miR-3142
- hsa-miR-515-3p
- hsa-miR-659-3p
- hsa-miR-23a-3p
